# PMC4496176-oncotarget-06-8687-s003.xls-prostate Up-Regulated-05223 Non-small Cell Lung Cancer 29

Organism: Homo sapiens
Source: Enrichr library Rummagene signatures
Set type: gene sets mined from supplementary tables of open-access papers
Resource: https://rummagene.com/

Labelled up (17):
POU3F2, SP1, E2F1, PAX8, DDIT3, RUNX1, GTF3A, MEIS1, ZBTB6, HSF2, BPTF, FOXO4, SMAD3, NKX2-1, TTF1, IRF2, SP3

Study: PMC4496176
